ribosome assembly (GO:0042255)
Caenorhabditis elegans, WormEnrichr library GO Biological Process 2018

Set type: genes annotated to a Gene Ontology biological process

Genes (41):
rpl-24, F55F10.1, gldi-1, lpd-6, Y54E10A.10, rpl-23A.2, mrpl-11, mrps-7, rpl-3, mter-4, rps-19, rpl-11.2, rps-10, rps-28, rps-27, pro-1, mrps-11, rplp-0, sel-10, rps-5, rpl-11.1, rrsr-1, rps-14, C50F4.12, F44G4.1,
rps-15, F10E7.5, rsl-24D1, rpl-5, K12H4.3, mrpl-20, tag-151, ZC434.4, rpl-12, nol-53, K10C3.5, rpl-6, rpsa-1, rpl-10L, ZK470.1, rpl-23A.1
